Organism: Homo sapiens
Source: Probes & Drugs

Targets (18):
- CAMK1G (calcium/calmodulin dependent protein kinase IG): inhibitor; biochemical pActivity 5.78
- GSK3A (glycogen synthase kinase 3 alpha): inhibitor; biochemical pActivity 6.57
- GSK3B (glycogen synthase kinase 3 beta): inhibitor; biochemical pActivity 6.55
- HSP90AA1 (heat shock protein 90 alpha family class A member 1): inhibitor; biochemical pActivity 5.72
- HSPE1 (heat shock protein family E (Hsp10) member 1): inhibitor; biochemical pActivity 6.11
- PGK1 (phosphoglycerate kinase 1): inhibitor; biochemical pActivity 7.19
- PKM (pyruvate kinase M1/2): inhibitor; biochemical pActivity 5.78
- PRKACA (protein kinase cAMP-activated catalytic subunit alpha): biochemical pActivity 5.05
- PRKCA (protein kinase C alpha): inhibitor; biochemical pActivity 6.26
- PRKCB (protein kinase C beta): biochemical pActivity 7.19
- PRKCD (protein kinase C delta): inhibitor; biochemical pActivity 6.37
- PRKCE (protein kinase C epsilon): biochemical pActivity 7.19
- PRKCG (protein kinase C gamma): biochemical pActivity 7.19
- PRKCH (protein kinase C eta): biochemical pActivity 7.19
- PRKCQ (protein kinase C theta): biochemical pActivity 7.19
- PRKCZ (protein kinase C zeta): biochemical pActivity 7.19
- RPS6KA6 (ribosomal protein S6 kinase A6): inhibitor; biochemical pActivity 6.39
- TESK1 (testis associated actin remodelling kinase 1): inhibitor; biochemical pActivity 5.76

Compound: RO0318045-000
